Actin maturation proteases (ACTMAP)
Drosophila melanogaster, FlyBase gene groups

Identifier: FBgg0001816
Parent terms: subgroup of Cysteine peptidases (CPEPT)

Members (1):
- CG33108 (uncharacterized protein)
